fourth cranial nerve palsy
Rattus norvegicus, Rat Genome Database disease ontology annotations

Identifier: DOID:10869
Synonyms: familial congenital fourth cranial nerve palsy; familial congenital trochlear nerve palsy; fourth nerve palsies; fourth nerve palsy; fourth or trochlear nerve palsy; Strabismus from Superior Oblique Palsy
Parent terms: is a paralytic squint; is a trochlear nerve disease; is a cranial nerve palsy
Evidence codes: ISO sequence orthology

Genes annotated directly (2):
- Kdm6a (lysine demethylase 6A): ISO from ClinVar PMID:25741868
- Kmt2a (lysine methyltransferase 2A): ISO from ClinVar
